Structure: tunica albuginea of ovary
Species: Mus musculus
Database: Alliance of Genome Resources curated wild-type expression
Identifier: EMAPA:30522
Parent terms: part of ovary
Aspect: anatomical structure

Genes expressed here (3):
- Vsnl1 (visinin-like 1): (TS25, immunohistochemistry) PMID:22138150
- Tgfbi (transforming growth factor, beta induced): (TS25, RNA in situ) PMID:12963107; (TS24, RNA in situ) PMID:12963107; 1 more
- Emilin3 (elastin microfibril interfacer 3): (TS28, immunohistochemistry) PMID:22334695
